Organism: Xenopus tropicalis
Source: Gene Ontology annotations
Aspect: cellular component
Evidence codes: IBA biological aspect of ancestor; IEA electronic annotation

Genes annotated directly: located in, IEA (14):
- rpl17 (ribosomal protein L17)
- rpl5 (ribosomal protein L5)
- rps10 (ribosomal protein S10)
- rps16 (ribosomal protein S16)
- rps17 (ribosomal protein S17)
- rps19 (ribosomal protein S19)
- rps21 (ribosomal protein S21)
- rps23 (ribosomal protein S23)
- rps25 (ribosomal protein S25)
- rps26 (ribosomal protein S26)
- rps28 (ribosomal protein S28)
- rps29 (ribosomal protein S29)
- rps3 (ribosomal protein S3)
- rps5 (ribosomal protein S5)

Genes annotated directly: is active in, IBA (4):
- pelo (pelota homolog)
- rps27a (ribosomal protein S27a)
- uba52 (ubiquitin A-52 residue ribosomal protein fusion product 1)
- ubc (ubiquitin C)

Further genes annotated to more specific terms (61):
rps14 rps3a rpl34 rpl38 rpl36 rpl23 rpl27a rpl11 rplp2 rpl28 rpl30 rps20 rpl29 rps11 rps8 rpl7 rpl37a rpl8 rpl18a rpl10a rpl19 rpl21 rpl23a rpl9 rplp2l
rps15a rps27 rpl24 rps12 rpl26l1 rpl27 rpl37 fau rpl3 rpl31 rpl7a rpl32 rplp1 rpl6 rpl18 rpl3l rpsa rpl7l1 rpl4 rps13 rps7 rps24 rpl35a rps9 rplp0
rpl10 rps4x rpl14 rpl12 rpl36a rps2 rpl13 rpl13a rps27l rpl35 rpl15

GO term: cytosolic ribosome
A ribosome located in the cytosol.
Identifier: GO:0022626
Parent terms: is a ribosome; part of cytosol
Child terms with annotated genes: cytosolic large ribosomal subunit (45); cytosolic small ribosomal subunit (28)
